Organism: Mus musculus
Source: Gene Ontology annotations
Aspect: biological process
Evidence codes: IBA biological aspect of ancestor; IDA direct assay; IEA electronic annotation; IMP mutant phenotype; ISO sequence orthology; ISS sequence or structural similarity; TAS traceable author statement

Genes annotated directly (32):
- Ap3b1 (adaptor-related protein complex 3, beta 1 subunit): acts upstream of or within, IMP PMID:15537701; IMP PMID:30786955 | involved in, IEA
- Ap3b2 (adaptor-related protein complex 3, beta 2 subunit): acts upstream of or within, IMP PMID:15537701 | involved in, IEA
- Atp13a2 (ATPase type 13A2): involved in, IMP (occurs in cerebral cortex neuron) PMID:24334770; IEA; ISO
- Atp7b (ATPase, copper transporting, beta polypeptide): acts upstream of or within, IMP (occurs in liver) PMID:8040371; IMP (occurs in brain) PMID:8040371; IMP (occurs in musculature) PMID:8040371; IMP PMID:8257436; 4 more
- Hps1 (HPS1, biogenesis of lysosomal organelles complex 3 subunit 1): acts upstream of or within, IMP PMID:30786955
- Mcoln1 (mucolipin 1): involved in, IEA
- Mt1 (metallothionein 1): acts upstream of or within, IMP PMID:11792622 | involved in, IBA
- Mt2 (metallothionein 2): acts upstream of or within, IMP PMID:11792622 | involved in, IBA
- Mt3 (metallothionein 3): involved in, IDA (occurs in astrocyte) PMID:20544854; IDA (occurs in CA1 field of hippocampus) PMID:21359432; IMP PMID:21726645; IBA
- Mt4 (metallothionein 4): involved in, IBA
- Sco1 (SCO1 cytochrome c oxidase assembly protein): acts upstream of or within, IMP PMID:36301669
- Slc1a1 (solute carrier family 1 (neuronal/epithelial high affinity glutamate transporter, system Xag), member 1): acts upstream of or within, IMP (part of response to axon injury) PMID:22575539 | involved in, IMP PMID:21084597
- Slc30a1 (solute carrier family 30 (zinc transporter), member 1): acts upstream of or within, IMP PMID:15452870 | involved in, IDA PMID:15451416; IBA; IEA; ISO
- Slc30a10 (solute carrier family 30, member 10): involved in, ISS; IBA; IEA; ISO
- Slc30a2 (solute carrier family 30 (zinc transporter), member 2): involved in, ISS; ISO
- Slc30a5 (solute carrier family 30 (zinc transporter), member 5): involved in, IEA; IBA; ISO
- Slc30a7 (solute carrier family 30 (zinc transporter), member 7): involved in, IMP PMID:17954933; IEA; IBA
- Slc30a8 (solute carrier family 30 (zinc transporter), member 8): involved in, IMP PMID:19450229; ISO; IEA
- Slc30a9 (solute carrier family 30 (zinc transporter), member 9): involved in, ISS; IBA; IEA; ISO
- Slc39a10 (solute carrier family 39 (zinc transporter), member 10): acts upstream of or within, IMP PMID:25074913
- Slc39a13 (solute carrier family 39 (metal ion transporter), member 13): involved in, IMP PMID:18985159; IBA; IEA; ISO
- Slc39a14 (solute carrier family 39 (zinc transporter), member 14): involved in, IMP PMID:21445361; IMP PMID:27703010; IEA; ISO
- Slc39a4 (solute carrier family 39 (zinc transporter), member 4): involved in, IDA PMID:12801924 | acts upstream of or within, IDA PMID:14612438
- Slc39a5 (solute carrier family 39 (metal ion transporter), member 5): acts upstream of or within, TAS PMID:15358787
- Slc39a6 (solute carrier family 39 (metal ion transporter), member 6): involved in, IEA; ISO
- Slc39a7 (solute carrier family 39 (zinc transporter), member 7): involved in, ISS; IBA; IEA; ISO
- Slc39a8 (solute carrier family 39 (metal ion transporter), member 8): involved in, IDA PMID:24529376; IEA; ISO
- Slc39a9 (solute carrier family 39 (zinc transporter), member 9): involved in, ISS; IEA; ISO
- Tmc6 (transmembrane channel-like gene family 6): involved in, ISS; ISO
- Tmc8 (transmembrane channel-like gene family 8): involved in, ISS; ISO
- Tmem163 (transmembrane protein 163): involved in, IEA
- Zng1 (Zn regulated GTPase metalloprotein activator 1): involved in, IDA PMID:35584702

GO term: intracellular zinc ion homeostasis
A homeostatic process involved in the maintenance of a steady state level of zinc ions within a cell.
Identifier: GO:0006882
Synonyms: cellular zinc ion homeostasis
Parent terms: is a intracellular monoatomic cation homeostasis; is a inorganic ion homeostasis
